Organism: Mus musculus
Source: miEAA, GO Annotations indirect mature

microRNAs (22):
mmu-miR-149-5p, mmu-miR-760-3p, mmu-miR-125b-5p, mmu-miR-30e-5p, mmu-miR-495-3p, mmu-miR-1930-5p, mmu-miR-34b-5p, mmu-miR-503-5p, mmu-miR-26a-5p, mmu-miR-343, mmu-miR-467a-5p, mmu-miR-216a-5p, mmu-miR-3085-3p, mmu-miR-3473c, mmu-miR-29b-3p, mmu-miR-3064-5p, mmu-miR-27a-3p, mmu-miR-146a-5p, mmu-miR-23a-3p, mmu-miR-1896, mmu-miR-125b-1-3p, mmu-miR-1192

microRNA set: vagina development (GO:0060068)
